# T cell & Natural killer cell, Sputum

Organism: Homo sapiens
Source: CellMarker 2.0
Tissue: Sputum
Condition: normal

Marker genes (5):
- CD2 (CD2 molecule): experiment (PMID 32603604)
- CD3E (CD3 epsilon subunit of T-cell receptor complex): experiment (PMID 32603604)
- GZMA (granzyme A): experiment (PMID 32603604)
- KLRB1 (killer cell lectin like receptor B1): experiment (PMID 32603604)
- TRAC (T cell receptor alpha constant): experiment (PMID 32603604)

Papers: Single-Cell Transcriptional Archetypes of Airway Inflammation in Cystic Fibrosis. American journal of respiratory and critical care medicine 2020 (PMID 32603604)
